Organism: Homo sapiens
Source: miEAA, GO Annotations indirect mature

microRNAs (27):
- hsa-let-7b-5p
- hsa-miR-1277-5p
- hsa-miR-130a-5p
- hsa-miR-155-5p
- hsa-miR-16-5p
- hsa-miR-190a-3p
- hsa-miR-203a-5p
- hsa-miR-21-5p
- hsa-miR-222-3p
- hsa-miR-23a-3p
- hsa-miR-23b-3p
- hsa-miR-23c
- hsa-miR-3924
- hsa-miR-412-3p
- hsa-miR-4659a-3p
- hsa-miR-4659b-3p
- hsa-miR-4719
- hsa-miR-4762-5p
- hsa-miR-5011-5p
- hsa-miR-513b-3p
- hsa-miR-6754-3p
- hsa-miR-6837-3p
- hsa-miR-6875-3p
- hsa-miR-7-5p
- hsa-miR-877-3p
- hsa-miR-93-3p
- hsa-miR-98-5p

microRNA set: negative regulation of vascular associated smooth muscle contraction (GO:1904694)
